GO term: zinc ion import into Golgi lumen
Species: Saccharomyces cerevisiae S288C
Database: Gene Ontology annotations
Description: The directed import of zinc(2+) from the cytosol across the Golgi membrane into the Golgi lumen.
Identifier: GO:1904257
Synonyms: cytosol to Golgi apparatus zinc transport; zinc II ion import across Golgi membrane; zinc ion import across Golgi membrane; zinc ion import into Golgi apparatus; zinc(2+) import across Golgi membrane
Parent terms: is a zinc ion import into organelle; is a cytosol to Golgi apparatus transport
Aspect: biological process
Evidence codes: IBA biological aspect of ancestor

Genes annotated directly (1):
- MSC2 (metal cation transporter MSC2): involved in, IBA
